# signal transduction involved in regulation of gene expression

Organism: Sus scrofa
Source: Gene Ontology annotations
Aspect: biological process
Evidence codes: IBA biological aspect of ancestor; IEA electronic annotation

Any process that modulates the frequency, rate or extent of gene expression as a consequence of a process in which a signal is released and/or conveyed from one location to another.

Genes annotated directly (3):
- PLA2G10: involved in, IEA
- EDN1 (endothelin 1): involved in, IEA
- CER1 (cerberus 1, DAN family BMP antagonist): involved in, IBA

Identifier: GO:0023019
Parent terms: is a signal transduction; part of regulation of gene expression
